Organism: Candida tropicalis MYA-3404
Source: Gene Ontology annotations
Aspect: molecular function
Evidence codes: IEA electronic annotation

Genes annotated directly (1):
- HMX1 (Hmx1p): enables, IEA

GO term: heme oxygenase (decyclizing) activity
Catalysis of the reaction: heme b + 3 O2 + 3 reduced [NADPH-hemoprotein reductase] = biliverdin + CO + Fe2+ + H+ + 3 H2O + 3 oxidized [NADPH-hemoprotein reductase].
Identifier: GO:0004392
Synonyms: haem oxygenase (decyclizing) activity
Parent terms: is a oxidoreductase activity, acting on paired donors, with incorporation or reduction of molecular oxygen, reduced flavin or flavoprotein as one donor, and incorporation of one atom of oxygen
